# ESCRT-I

Organism: Homo sapiens
Source: HGNC gene groups

Members (9):
MVB12A, MVB12B, TSG101, UBAP1, VPS28, VPS37A, VPS37B, VPS37C, VPS37D

Identifier: HGNC group 1116
Parent terms: subgroup of ESCRT complexes
